Organism: Homo sapiens
Source: Harmonizome dataset PFOCR Pathway Figure Associations 2024
Set type: pathway
Association: protein-pathway associations extracted from figures in published literature
Measurement: association by literature curation

Genes (33):
- TGFB1 (transforming growth factor beta 1)
- ICAM1 (intercellular adhesion molecule 1)
- CD28 (CD28 molecule)
- TNFSF4 (TNF superfamily member 4)
- IL4 (interleukin 4)
- CXCR4 (C-X-C motif chemokine receptor 4)
- CD9 (CD9 molecule)
- HSPD1 (heat shock protein family D (Hsp60) member 1)
- IL5 (interleukin 5)
- SHH (sonic hedgehog signaling molecule)
- SRC (SRC proto-oncogene, non-receptor tyrosine kinase)
- PTEN (phosphatase and tensin homolog)
- IL13 (interleukin 13)
- CD4 (CD4 molecule)
- IL15 (interleukin 15)
- NFKBIZ (NFKB inhibitor zeta)
- PPARG (peroxisome proliferator activated receptor gamma)
- ENG (endoglin)
- MAPK14 (mitogen-activated protein kinase 14)
- PF4 (platelet factor 4)
- BCL6 (BCL6 transcription repressor)
- CD81 (CD81 molecule)
- ESR1 (estrogen receptor 1)
- SRD5A1 (steroid 5 alpha-reductase 1)
- SCARB1 (scavenger receptor class B member 1)
- FN1 (fibronectin 1)
- CSF3 (colony stimulating factor 3)
- GATA3 (GATA binding protein 3)
- POMC (proopiomelanocortin)
- IL1B (interleukin 1 beta)
- AKT1 (AKT serine/threonine kinase 1)
- HGF (hepatocyte growth factor)
- TGFA (transforming growth factor alpha)

Gene set: PMC2685981__F3
Gene Expression Profiling of Lymphoblasts from Autistic and Nonaffected Sib Pairs: Altered Pathways in Neuronal Development and Steroid Biosynthesis (Pathway Figure Optical Character Recognition, )
Study: PMC2685981
Link: https://pfocr.wikipathways.org/figures/PMC2685981__F3.html
